# acireductone dioxygenase [iron(II)-requiring] activity

Organism: Xenopus laevis
Source: Gene Ontology annotations
Aspect: molecular function
Evidence codes: IEA electronic annotation

Catalysis of the reaction: 1,2-dihydroxy-5-(methylthio)pent-1-en-3-one + O2 = 4-methylthio-2-oxobutanoate + formate + H+.

Genes annotated directly (1):
- adi1.L (acireductone dioxygenase 1 L homeolog): enables, IEA

Identifier: GO:0010309
Synonyms: 1,2-dihydroxy-3-keto-5-methylthiopentene dioxygenase activity; acireductone dioxygenase (Fe2+-requiring) activity
Parent terms: is a oxidoreductase activity, acting on single donors with incorporation of molecular oxygen, incorporation of two atoms of oxygen
